neuronal action potential propagation
Macaca mulatta, Gene Ontology annotations

The propagation of an action potential along an axon, away from the soma.

Identifier: GO:0019227
Parent terms: is a nervous system process; is a action potential propagation; part of transmission of nerve impulse
Aspect: biological process
Evidence codes: IEA electronic annotation

Genes annotated directly (1):
- CNTNAP1 (contactin associated protein 1): involved in, IEA
